# exopeptidase activity

Organism: Xenopus laevis
Source: Gene Ontology annotations
Aspect: molecular function
Evidence codes: IEA electronic annotation

Catalysis of the hydrolysis of a peptide bond not more than three residues from the N- or C-terminus of a polypeptide chain, in a reaction that requires a free N-terminal amino group, C-terminal carboxyl group or both.

Genes annotated directly (2):
- tpp2.S (tripeptidyl peptidase 2 S homeolog): enables, IEA
- tpp2.L (tripeptidyl peptidase 2 L homeolog): enables, IEA

Further genes annotated to more specific terms (91):
- enpep.S (glutamyl aminopeptidase S homeolog)
- dpp8.S (dipeptidyl-peptidase 8 S homeolog)
- dpp3.L (dipeptidyl-peptidase 3 L homeolog)
- agtpbp1.L (ATP/GTP binding carboxypeptidase 1 L homeolog)
- cpa6.S (carboxypeptidase A6 S homeolog)
- ctsz.L (cathepsin Z L homeolog)
- agbl5.L (AGBL carboxypeptidase 5 L homeolog)
- metap2.S (methionyl aminopeptidase 2 S homeolog)
- xpnpep2.L (X-prolyl aminopeptidase (aminopeptidase P) 2, membrane-bound L homeolog)
- dnpep.S (aspartyl aminopeptidase S homeolog)
- cpxm2.S (carboxypeptidase X (M14 family), member 2 S homeolog)
- cpxm2.L (carboxypeptidase X (M14 family), member 2 L homeolog)
- cpb2.S (carboxypeptidase B2 S homeolog)
- cpq.L (carboxypeptidase Q L homeolog)
- ctsc.L (cathepsin C L homeolog)
- npepl1.S (aminopeptidase like 1 S homeolog)
- scpep1.L (serine carboxypeptidase 1 L homeolog)
- cpm.L (carboxypeptidase M L homeolog)
- cpo.3.L (carboxypeptidase O gene 3 L homeolog)
- lnpep.L (leucyl/cystinyl aminopeptidase L homeolog)
- dpepe.L (dipeptidase E L homeolog)
- aopep.L (aminopeptidase O (putative) L homeolog)
- prss16.L (serine protease 16 L homeolog)
- xpnpep3.L (X-prolyl aminopeptidase 3, mitochondrial L homeolog)
- npepps.L (aminopeptidase puromycin sensitive L homeolog)
- agbl5.S (AGBL carboxypeptidase 5 S homeolog)
- dpp4.L (dipeptidyl-peptidase 4 L homeolog)
- naalad2.L (N-acetylated alpha-linked acidic dipeptidase 2 L homeolog)
- cpa6.L (carboxypeptidase A6 L homeolog)
- ctsa.L (cathepsin A L homeolog)
- cpo.2.L (carboxypeptidase O gene 2 L homeolog)
- dpp4.S (dipeptidyl-peptidase 4 S homeolog)
- cpb1.S (carboxypeptidase B1 S homeolog)
- agbl2.L (AGBL carboxypeptidase 2 L homeolog)
- rnpep.L (arginyl aminopeptidase (aminopeptidase B) L homeolog)
- ace2.S (angiotensin converting enzyme 2 S homeolog)
- cpb2.L (carboxypeptidase B2 L homeolog)
- erap1.L (endoplasmic reticulum aminopeptidase 1 L homeolog)
- npepps.S (aminopeptidase puromycin sensitive S homeolog)
- blmh.S (bleomycin hydrolase S homeolog)
- metap1d.L (methionyl aminopeptidase type 1D (mitochondrial) L homeolog)
- aebp1.L (AE binding protein 1 L homeolog)
- cpz.S (carboxypeptidase Z S homeolog)
- agbl1.S (AGBL carboxypeptidase 1 S homeolog)
- ctsz.S (cathepsin Z S homeolog)
- prss16.S (serine protease 16 S homeolog)
- ermp1.L (endoplasmic reticulum metallopeptidase 1 L homeolog)
- agtpbp1.S (ATP/GTP binding carboxypeptidase 1 S homeolog)
- cpa1.S (carboxypeptidase A1 S homeolog)
- scrn3.L (secernin 3 L homeolog)
- ctsc.S (cathepsin C S homeolog)
- cpm.S (carboxypeptidase M S homeolog)
- lta4h.L (leukotriene A4 hydrolase L homeolog)
- pepd.S (peptidase D S homeolog)
- cndp2.L (CNDP dipeptidase 2 (metallopeptidase M20 family) L homeolog)
- trhde.S (thyrotropin releasing hormone degrading enzyme S homeolog)
- dpp3.S (dipeptidyl-peptidase 3 S homeolog)
- scrn2.S (secernin 2 S homeolog)
- cndp1.L (carnosine dipeptidase 1 (metallopeptidase M20 family) L homeolog)
- lap3.L (leucine aminopeptidase 3 L homeolog)
- blmh.L (bleomycin hydrolase L homeolog)
- prcp.L (prolylcarboxypeptidase L homeolog)
- anpep.L (alanyl aminopeptidase, membrane L homeolog)
- metap1.L (methionyl aminopeptidase 1 L homeolog)
- cpa1.L (carboxypeptidase A1 L homeolog)
- cpvl.L (carboxypeptidase, vitellogenic-like L homeolog)
- cndp2.S (CNDP dipeptidase 2 (metallopeptidase M20 family) S homeolog)
- pepd.L (peptidase D L homeolog)
- lnpep.S (leucyl/cystinyl aminopeptidase S homeolog)
- metap2.L (methionyl aminopeptidase 2 L homeolog)
- nudt16.L (nudix hydrolase 16 L homeolog)
- npepl1.L (aminopeptidase like 1 L homeolog)
- enpep.L (glutamyl aminopeptidase L homeolog)
- cpn1.S (carboxypeptidase N subunit 1 S homeolog)
- agbl1.L (AGBL carboxypeptidase 1 L homeolog)
- metap1.S (methionyl aminopeptidase 1 S homeolog)
- dpp8.L (dipeptidyl-peptidase 8 L homeolog)
- cpd.L (carboxypeptidase D L homeolog)
- cpe.S (carboxypeptidase E S homeolog)
- dpp9.L (dipeptidyl-peptidase 9 L homeolog)
- ace2.L (angiotensin converting enzyme 2 L homeolog)
- cpo.L (carboxypeptidase O gene 1 L homeolog)
- dnpep.L (aspartyl aminopeptidase L homeolog)
- rnpep.S (arginyl aminopeptidase (aminopeptidase B) S homeolog)
- pm20d2.L (peptidase M20 domain containing 2 L homeolog)
- scrn1.L (secernin 1 L homeolog)
- trhde.L (thyrotropin releasing hormone degrading enzyme L homeolog)
- cpe.L (carboxypeptidase E L homeolog)
- xpnpep1.L (X-prolyl aminopeptidase 1L homeolog)
- prcp.S (prolylcarboxypeptidase S homeolog)
- cpxm1.L (carboxypeptidase X (M14 family), member 1 L homeolog)

Identifier: GO:0008238
Parent terms: is a peptidase activity
Child terms with annotated genes: aminopeptidase activity (31); carboxypeptidase activity (38); metalloexopeptidase activity (54); dipeptidyl-peptidase activity (9); peptidyl-dipeptidase activity (2); dipeptidase activity (11); tripeptidase activity (1); cysteine-type exopeptidase activity (7); serine-type exopeptidase activity (9)
